Relations of Homo sapiens MAGEA9 in curated interaction databases, through Pathway Commons

MAGEA9 interacts with ADSL (BioGRID) [PMID 33961781]; ALAS1 (BioGRID) [PMID 33961781]; APPL1 (IntAct/BioGRID) [PMID 25416956, 31515488, 33961781]; ARHGAP17 (BioGRID) [PMID 33961781]; ASH1L (BioGRID) [PMID 33961781]; ASPM (BioGRID) [PMID 33961781]; ATAD3B (BioGRID) [PMID 33961781]; ATAD5 (BioGRID) [PMID 33961781]; ATP23 (BioGRID) [PMID 33961781]; ATP5F1C (BioGRID) [PMID 33961781]; AURKB (BioGRID) [PMID 33961781]; BRCA2 (BioGRID) [PMID 33961781]; BRIP1 (BioGRID) [PMID 33961781]; BTAF1 (BioGRID) [PMID 33961781]; CAMK2B (BioGRID) [PMID 33961781]; CAMK2D (BioGRID) [PMID 33961781]; CAMK2G (BioGRID) [PMID 33961781]; CAMSAP3 (BioGRID) [PMID 33961781]; CCDC12 (BioGRID) [PMID 33961781]; CCDC14 (BioGRID) [PMID 33961781]; CCDC91 (BioGRID) [PMID 33961781]; CCNL2 (BioGRID) [PMID 33961781]; CCP110 (BioGRID) [PMID 33961781]; CDC45 (BioGRID) [PMID 33961781]; CENPH (BioGRID) [PMID 33961781].
MAGEA9 interacts with CEP89 (BioGRID) [PMID 33961781]; CEP95 (BioGRID) [PMID 33961781]; CIBAR1 (BioGRID) [PMID 33961781]; CLINT1 (BioGRID) [PMID 33961781]; CMSS1 (BioGRID) [PMID 33961781]; CNOT1 (BioGRID) [PMID 33961781]; CNOT10 (BioGRID) [PMID 33961781]; CNOT11 (BioGRID) [PMID 33961781]; CNOT2 (BioGRID) [PMID 33961781]; CNOT3 (BioGRID) [PMID 33961781]; CNOT6 (BioGRID) [PMID 33961781]; CNOT6L (BioGRID) [PMID 33961781]; CNOT7 (BioGRID) [PMID 33961781]; CNOT8 (BioGRID) [PMID 33961781]; CNOT9 (BioGRID) [PMID 33961781]; CNST (BioGRID) [PMID 33961781]; COMMD10 (BioGRID) [PMID 33961781]; CRAMP1 (BioGRID) [PMID 33961781]; CRH (BioGRID) [PMID 33961781]; CTR9 (BioGRID) [PMID 33961781]; CTTNBP2NL (BioGRID) [PMID 33961781]; DDX24 (BioGRID) [PMID 33961781]; DHRS4 (BioGRID) [PMID 33961781]; DYNC2LI1 (BioGRID) [PMID 33961781]; E2F5 (BioGRID) [PMID 33961781].
MAGEA9 interacts with EAPP (BioGRID) [PMID 33961781]; EGLN1 (BioGRID) [PMID 19147576]; EIF2AK4 (BioGRID) [PMID 33961781]; ELP3 (BioGRID) [PMID 33961781]; EXOC3 (BioGRID) [PMID 33961781]; FAM161A (BioGRID) [PMID 33961781]; FAM32A (BioGRID) [PMID 33961781]; FAM91A1 (BioGRID) [PMID 33961781]; FHL2 (BioGRID) [PMID 33961781]; GATB (BioGRID) [PMID 33961781]; GCFC2 (BioGRID) [PMID 33961781]; GNL3L (BioGRID) [PMID 33961781]; GRIPAP1 (BioGRID) [PMID 33961781]; GTPBP6 (BioGRID) [PMID 33961781]; GUF1 (BioGRID) [PMID 33961781]; HAUS3 (BioGRID) [PMID 33961781]; HAUS5 (BioGRID) [PMID 33961781]; HAUS6 (BioGRID) [PMID 33961781]; HAUS7 (BioGRID) [PMID 33961781]; HAUS8 (BioGRID) [PMID 33961781]; HELLS (BioGRID) [PMID 33961781]; HELZ2 (BioGRID) [PMID 33961781]; HERC2 (BioGRID) [PMID 33961781]; HIF1AN (BioGRID) [PMID 33961781]; HJURP (BioGRID) [PMID 33961781].
MAGEA9 interacts with HNF1A (BIND) [PMID 14988562]; IFFO1 (BioGRID) [PMID 33961781]; IFFO2 (BioGRID) [PMID 33961781]; IQGAP2 (BioGRID) [PMID 33961781]; IQSEC1 (BioGRID) [PMID 33961781]; ITPR1 (BioGRID) [PMID 33961781]; ITPR2 (BioGRID) [PMID 33961781]; ITPR3 (BioGRID) [PMID 33961781]; ITPRID2 (BioGRID) [PMID 33961781]; JPH1 (BioGRID) [PMID 33961781]; KAT2A (BioGRID) [PMID 33961781]; KIF14 (BioGRID) [PMID 33961781]; KIF2C (BioGRID) [PMID 33961781]; KIF3A (BioGRID) [PMID 33961781]; LDOC1 (BioGRID) [PMID 33961781]; LIN7A (BioGRID) [PMID 33961781]; MAGEA1 (IntAct/BioGRID) [PMID 26186194, 28514442, 33961781]; MAGEA10 (IntAct/BioGRID) [PMID 26186194, 28514442, 33961781]; MAGEA4 (IntAct/BioGRID) [PMID 26186194, 28514442, 33961781]; MCM10 (BioGRID) [PMID 33961781]; MED19 (BioGRID) [PMID 33961781]; MEIS1 (BioGRID) [PMID 33961781]; MEIS2 (BioGRID) [PMID 33961781]; MIGA1 (BioGRID) [PMID 33961781]; MIGA2 (BioGRID) [PMID 33961781].
MAGEA9 interacts with MLF1 (BioGRID) [PMID 33961781]; MPP2 (BioGRID) [PMID 33961781]; MRPL16 (BioGRID) [PMID 33961781]; MRPL51 (BioGRID) [PMID 33961781]; MTERF3 (BioGRID) [PMID 33961781]; MTFR1 (BioGRID) [PMID 33961781]; MTO1 (BioGRID) [PMID 33961781]; MYO9A (BioGRID) [PMID 33961781]; MYO9B (BioGRID) [PMID 33961781]; NARS1 (BioGRID) [PMID 33961781]; NCAPD3 (BioGRID) [PMID 33961781]; NEURL4 (BioGRID) [PMID 33961781]; NFXL1 (BioGRID) [PMID 33961781]; NHSL1 (BioGRID) [PMID 33961781]; NSA2 (IntAct/BioGRID) [PMID 26186194, 28514442, 33961781]; NSUN4 (BioGRID) [PMID 33961781]; OFD1 (BioGRID) [PMID 33961781]; PALS2 (BioGRID) [PMID 33961781]; PDCD11 (BioGRID) [PMID 33961781]; PEX14 (BioGRID) [PMID 33961781]; PEX5 (BioGRID) [PMID 33961781]; PI4K2B (BioGRID) [PMID 33961781]; PIK3C2A (BioGRID) [PMID 33961781]; PLCD3 (BioGRID) [PMID 33961781]; PLD1 (BioGRID) [PMID 33961781].
MAGEA9 interacts with PLD2 (BioGRID) [PMID 33961781]; POLQ (BioGRID) [PMID 33961781]; POLR3B (BioGRID) [PMID 33961781]; PPFIA1 (BioGRID) [PMID 33961781]; PPP1R13L (BioGRID) [PMID 33961781]; PRC1 (BioGRID) [PMID 33961781]; PRIM1 (BioGRID) [PMID 33961781]; PRPF6 (BioGRID) [PMID 33961781]; PSMC2 (BioGRID) [PMID 33961781]; PTK2 (BioGRID) [PMID 33961781]; RAD17 (BioGRID) [PMID 33961781]; RAPGEF2 (BioGRID) [PMID 33961781]; RAPGEF6 (BioGRID) [PMID 33961781]; RARS2 (BioGRID) [PMID 33961781]; RC3H2 (BioGRID) [PMID 33961781]; RECQL4 (BioGRID) [PMID 33961781]; REPS2 (BioGRID) [PMID 33961781]; REXO5 (BioGRID) [PMID 33961781]; RFC3 (BioGRID) [PMID 33961781]; RNF40 (BioGRID) [PMID 33961781]; RTF1 (BioGRID) [PMID 33961781]; SALL1 (BioGRID) [PMID 33961781]; SALL2 (BioGRID) [PMID 33961781]; SALL3 (BioGRID) [PMID 33961781]; SAMD9 (BioGRID) [PMID 33961781].
MAGEA9 interacts with SAP30BP (BioGRID) [PMID 33961781]; SARS1 (BioGRID) [PMID 33961781]; SATB1 (BioGRID) [PMID 33961781]; SATB2 (BioGRID) [PMID 33961781]; SENP5 (BioGRID) [PMID 33961781]; SH3BP1 (BioGRID) [PMID 33961781]; SHPRH (BioGRID) [PMID 33961781]; SLC25A24 (BioGRID) [PMID 33961781]; SMC1A (BioGRID) [PMID 33961781]; SMCR8 (BioGRID) [PMID 33961781]; SMG8 (BioGRID) [PMID 33961781]; SPATS2 (BioGRID) [PMID 33961781]; SPDL1 (BioGRID) [PMID 33961781]; SREK1 (BioGRID) [PMID 33961781]; STIL (BioGRID) [PMID 33961781]; STX6 (BioGRID) [PMID 33961781]; STXBP1 (BioGRID) [PMID 33961781]; SUGP1 (BioGRID) [PMID 33961781]; SUGP2 (BioGRID) [PMID 33961781]; SUZ12 (BioGRID) [PMID 33961781]; SYNJ1 (BioGRID) [PMID 33961781]; TAF1 (BioGRID) [PMID 33961781]; TAF10 (BioGRID) [PMID 33961781]; TAF11 (BioGRID) [PMID 33961781]; TAF12 (BioGRID) [PMID 33961781].
MAGEA9 interacts with TAF2 (BioGRID) [PMID 33961781]; TAF3 (BioGRID) [PMID 33961781]; TAF4 (BioGRID) [PMID 33961781]; TAF5 (BioGRID) [PMID 33961781]; TAF6 (BioGRID) [PMID 33961781]; TAF7 (BioGRID) [PMID 33961781]; TAF9 (BioGRID) [PMID 33961781]; TAF9B (BioGRID) [PMID 33961781]; TAOK1 (BioGRID) [PMID 33961781]; TAOK2 (BioGRID) [PMID 33961781]; TBP (BioGRID) [PMID 33961781]; TCEAL8 (BioGRID) [PMID 33961781]; TFDP1 (BioGRID) [PMID 33961781]; TNKS1BP1 (BioGRID) [PMID 33961781]; TOP2A (BioGRID) [PMID 33961781]; TRIM24 (BioGRID) [PMID 33961781]; TRIM28 (BioGRID) [PMID 33961781]; TRIM33 (BioGRID) [PMID 33961781]; TRIM67 (BioGRID) [PMID 36215168]; TRMT13 (BioGRID) [PMID 33961781]; TRMT1L (BioGRID) [PMID 33961781]; TRMT2A (BioGRID) [PMID 33961781]; TSSC4 (BioGRID) [PMID 33961781]; TTF2 (BioGRID) [PMID 33961781]; TXNDC9 (BioGRID) [PMID 33961781].
MAGEA9 interacts with TYW1 (BioGRID) [PMID 33961781]; UBE2Q1 (BioGRID) [PMID 33961781]; UBR3 (BioGRID) [PMID 33961781]; UNC13D (BioGRID) [PMID 33961781]; UTP18 (BioGRID) [PMID 33961781]; XRCC4 (BioGRID) [PMID 33961781]; YY1AP1 (BioGRID) [PMID 33961781]; ZDBF2 (BioGRID) [PMID 33961781]; ZFC3H1 (BioGRID) [PMID 33961781]; ZFHX4 (BioGRID) [PMID 33961781]; ZHX2 (BioGRID) [PMID 33961781]; ZNF195 (BioGRID) [PMID 33961781]; ZNF45 (BioGRID) [PMID 33961781]; ZNF611 (BioGRID) [PMID 33961781]; ZNF655 (BioGRID) [PMID 33961781].